# HCC1588

Organism: Homo sapiens
Source: Harmonizome dataset CCLE Cell Line Gene Mutation Profiles
Set type: cell line
Association: gene-cell line associations by mutation of gene in cell line
Measurement: gene mutation by hybrid capture sequencing

cell line derived from lung (Cancer Cell Line Encyclopedia)

Genes (57):
- ACSL6 (acyl-CoA synthetase long chain family member 6)
- ACVR2A (activin A receptor type 2A)
- ADAM17 (ADAM metallopeptidase domain 17)
- ADAM28 (ADAM metallopeptidase domain 28)
- ADAMTSL3 (ADAMTS like 3)
- ADGRB3 (adhesion G protein-coupled receptor B3)
- AKAP9 (A-kinase anchoring protein 9)
- ASPH (aspartate beta-hydroxylase)
- BCL11A (BCL11 transcription factor A)
- BRAF (B-Raf proto-oncogene, serine/threonine kinase)
- CACNB2 (calcium voltage-gated channel auxiliary subunit beta 2)
- CDK13 (cyclin dependent kinase 13)
- CEP43 (centrosomal protein 43)
- CHD1 (chromodomain helicase DNA binding protein 1)
- CHIC2 (cysteine rich hydrophobic domain 2)
- DGKB (diacylglycerol kinase beta)
- EDNRB (endothelin receptor type B)
- EHBP1 (EH domain binding protein 1)
- EPHA5 (EPH receptor A5)
- EPS15 (epidermal growth factor receptor pathway substrate 15)
- ERBB3 (erb-b2 receptor tyrosine kinase 3)
- FBN2 (fibrillin 2)
- GRIA3 (glutamate ionotropic receptor AMPA type subunit 3)
- HERC2 (HECT and RLD domain containing E3 ubiquitin protein ligase 2)
- KLK7 (kallikrein related peptidase 7)
- KMT2C (lysine methyltransferase 2C)
- KRAS (KRas proto-oncogene, GTPase)
- MAF (MAF bZIP transcription factor)
- MAP3K14 (mitogen-activated protein kinase kinase kinase 14)
- MAP3K4 (mitogen-activated protein kinase kinase kinase 4)
- MAST4 (microtubule associated serine/threonine kinase family member 4)
- MECOM (MDS1 and EVI1 complex locus)
- MGA (MAX dimerization protein MGA)
- MYLK (myosin light chain kinase)
- NCAPD3 (non-SMC condensin II complex subunit D3)
- NEK10 (NIMA related kinase 10)
- NEK3 (NIMA related kinase 3)
- NFIA (nuclear factor I A)
- NUP133 (nucleoporin 133)
- OBSCN (obscurin, cytoskeletal calmodulin and titin-interacting RhoGEF)
- PDE4DIP (phosphodiesterase 4D interacting protein)
- PDGFB (platelet derived growth factor subunit B)
- PLK1 (polo like kinase 1)
- RAF1 (Raf-1 proto-oncogene, serine/threonine kinase)
- RCBTB2 (RCC1 and BTB domain containing protein 2)
- RPS6KA5 (ribosomal protein S6 kinase A5)
- RPS6KA6 (ribosomal protein S6 kinase A6)
- SIK3 (SIK family kinase 3)
- TGFBR1 (transforming growth factor beta receptor 1)
- TNFSF10 (TNF superfamily member 10)
- TOX (thymocyte selection associated high mobility group box)
- TP63 (tumor protein p63)
- TPR (translocated promoter region, nuclear basket protein)
- TRIM33 (tripartite motif containing 33)
- TTN (titin)
- UNC13C (unc-13 homolog C)
- VEGFC (vascular endothelial growth factor C)
